Absent cavum septum pellucidum
Homo sapiens, Human Phenotype Ontology gene annotations

The cavum septum pellucidum (CSP) is an important fetal midline forebrain landmark that is normally visible by prenatal sonography. This term refers to the lack of visibility of the CSP on prenatal sonography. The CSP normally can be visualized between 18 and 37 weeks of gestation. Lack of visualization of the CSP in this time period generally requires follow up and may indicate the presence of underlying malformations such as malformations of the corpus callosum. The lack of CSP before 18 weeks or after 37 weeks of gestation (or postnatally) is considered a normal finding.

Identifier: HP:4000138
Parent terms: is a Abnormal septum pellucidum morphology; is a Abnormal fetal central nervous system morphology

Genes with this phenotype in their diseases (1):
- CILK1 (ciliogenesis associated kinase 1): Cranioectodermal dysplasia 6 (OMIM:621337, 1/5)
